Organism: Homo sapiens
Source: Enrichr library huMAP
Set type: proteins that physically interact with the named protein or belong to its complex
Resource: http://proteincomplexes.org/

Genes (11):
CDC27, ANAPC13, ANAPC1, SORBS3, CDC20, ANAPC5, FBXO5, FZR1, GNPTAB, CDC16, CFAP97

Set: ANAPC15
